# regulation of mast cell degranulation

Organism: Homo sapiens
Source: Gene Ontology annotations
Aspect: biological process
Evidence codes: IBA biological aspect of ancestor; IEA electronic annotation; IMP mutant phenotype; ISS sequence or structural similarity

Any process that modulates the frequency, rate, or extent of mast cell degranulation.

Genes annotated directly (8):
- FES (FES proto-oncogene, tyrosine kinase): involved in, IMP PMID:19001085
- STXBP2 (syntaxin binding protein 2): involved in, ISS
- ADGRE2 (adhesion G protein-coupled receptor E2): involved in, IMP PMID:26841242
- UNC13D (unc-13 homolog D): involved in, IMP PMID:15548590
- LYN (LYN proto-oncogene, Src family tyrosine kinase): involved in, ISS
- RAC2 (Rac family small GTPase 2): involved in, IEA
- FERRY3 (FERRY endosomal RAB5 effector complex subunit 3): involved in, ISS; IBA
- PDPK1 (3-phosphoinositide dependent protein kinase 1): involved in, IEA

Further genes annotated to more specific terms (15):
ADORA3, CD300A, CD84, FGR, GAB2, GATA1, GATA2, LGALS9, PLA2G3, SNX4, SPHK2, STXBP1, TAC1, VAMP7, VAMP8

Identifier: GO:0043304
Synonyms: regulation of mast cell granule exocytosis
Parent terms: is a regulation of myeloid leukocyte mediated immunity; is a regulation of leukocyte degranulation
Regulates: regulates mast cell degranulation
Child terms with annotated genes: negative regulation of mast cell degranulation (3); positive regulation of mast cell degranulation (12)
